Organism: Macaca mulatta
Source: Gene Ontology annotations
Aspect: molecular function
Evidence codes: IBA biological aspect of ancestor; IEA electronic annotation

Genes annotated directly (2):
- ATP12A (ATPase H+/K+ transporting non-gastric alpha2 subunit): enables, IEA
- ATP4A (ATPase H+/K+ transporting subunit alpha): enables, IBA; IEA

GO term: P-type potassium:proton transporter activity
Enables the transfer of a solute or solutes from one side of a membrane to the other according to the reaction: ATP + H2O + H+(in) + K+(out) = ADP + phosphate + H+(out) + K+(in).
Identifier: GO:0008900
Synonyms: hydrogen/potassium-exchanging ATPase activity; hydrogen:potassium exchanging ATPase activity; hydrogen:potassium-exchanging ATPase activity
Parent terms: is a P-type proton-exporting transporter activity; is a P-type potassium transmembrane transporter activity
